Disease: developmental and epileptic encephalopathy 67
Species: Xenopus tropicalis
Database: Alliance of Genome Resources disease annotations
Description: A developmental and epileptic encephalopathy characterized by onset in the first months of lifes of seizures, global developmental delay with impaired motor and intellectual development, poor or absent speech, movement disorders, and stereotypic or autistic behavior that has material basis in heterozygous mutation in the CUX2 gene on chromosome 12q24.11-q24.12.
Identifier: DOID:0112203
Synonyms: CUX2-related condition; DEE67; early infantile epileptic encephalopathy 67; EIEE67
Parent terms: is a early infantile epileptic encephalopathy; is a autosomal dominant disease; is a developmental and epileptic encephalopathy
Evidence codes: IEA electronic annotation

Associated genes (1):
- cux2 (cut like homeobox 2): implicated via orthology, IEA based on CUX2 (Hsa)
